Pituitary gland - Undifferentiated cells (Pituitary gland) (cell type enriched in tissue)
Homo sapiens, Human Protein Atlas

Genes (161):
TMEM47, BMP7, PHYHIPL, ADGRL2, ABHD1, AR, ASPNAT, TCF7, TUBB4A, B3GALNT1, MSI1, UNC5D, ATP1B2, PDCD4, ATP13A4, ABCC11, CORIN, ADCYAP1R1, IQGAP2, CALB2, LRRC8D, ID4, NLGN4X, RASGEF1A, ATP1A4,
EFNA5, C1GALT1C1L, SCARB1, ANKFN1, ABCA13, ESRRG, FGFR2, MDGA1, MT3, PYCR2, NTN4, LY6G6D, FRMD4B, FAM181A, SYPL2, AQP5, TCEA3, CFAP73, CYP2S1, LIMCH1, COL4A6, TBX3, LEFTY2, FAIM2, ARHGEF3,
GRIN2B, GABBR2, PLAAT1, ATP1A2, SPATS2L, LCTL, FGFBP3, MAP2, NXPH3, FOLR1, GALNT10, UQCC5, ANKRD6, TYRO3, ERBB4, SLC9C2, METRN, OBSL1, CACHD1, DDO, ZNRF3, COL4A5, ERBB2, C7orf57, PTH2R,
MTCL2, ELOVL2, MEGF10, SYT12, CELSR2, SIK3, TTC9, CNTNAP5, ZNF521, SCN5A, ZNF608, FRMD5, MTSS1, OCA2, MECOM, FOXJ1, FABP7, NWD1, TESC, CLIC5, TNFRSF19, RNF175, NAT2, FAM168A, BCAN,
PADI2, PHLPP1, GDF5, LGR6, IL17RD, PCDH15, BTBD17, CARNS1, ZFTA, KCNN1, SLAIN1, ANKRD45, RASL11B, BTC, PLCH1, C8orf48, SHMT1, BCL2, PSAT1, USP46, GRIK4, SLC9A6, L3MBTL4, TOR3A, GAS7,
NPAS3, ASTN2, S100B, PRSS33, FAM181B, ARHGDIG, PDE1C, ITGB8, SOX9, PUF60, NHERF1, RGN, SH2D4A, APC, TNIK, NKAIN2, C8orf33, CASQ1, LRRC3B, VANGL2, TTYH1, WNT5A, CHADL, CDH2, ATP13A5,
SOX2, PNPO, SLC16A2, AQP6, MAPK4, RBBP9, CA12, PCYT1B, SLC13A5, ENPP5, NFIX
